Organism: Sus scrofa
Source: Gene Ontology annotations
Aspect: biological process
Evidence codes: IBA biological aspect of ancestor; IEA electronic annotation

Genes annotated directly (2):
- ANGEL1 (angel homolog 1): involved in, IBA
- ANGEL2 (angel homolog 2): involved in, IBA; IEA

GO term: mitochondrial mRNA 3'-end processing
Any process involved in forming the mature 3' end of an mRNA molecule that derives from the mitochondrial genome.
Identifier: GO:0090616
Parent terms: is a mitochondrial RNA 3'-end processing; is a mRNA 3'-end processing; is a mitochondrial mRNA processing
